ERICH6B (Homo sapiens): relations recorded in curated interaction databases

ERICH6B interacts with CD247 (IntAct) [PMID 24502978]; ESR2 (BioGRID) [PMID 29509190]; H1-0 (IntAct/BioGRID) [PMID 30021884]; MTDH (BioGRID) [PMID 22199357]; PRKN (BioGRID) [PMID 35256949].